Gene list: PMC8377039-mmc3.xlsx-down 3D-Gene Names
Species: Homo sapiens
Database: Enrichr library Rummagene signatures
Study: PMC8377039
Set type: gene sets mined from supplementary tables of open-access papers
Resource: https://rummagene.com/

Labelled down (230):
HSPH1, KIF23, IFIT3, DKC1, OSBPL11, TTC1, MCM2, ZC3H11A, RPP38, SF3B2, ACACA, RRM1, MCM3, EIF3H, RBM10, GPHN, DIMT1, CDC37, DDX18, UTP14C, SCD, EIF6, RPS6, CBX5, PAICS,
LARP4, DHX16, ARMC6, BCL7C, USP10, YLPM1, MTA2, KHSRP, PSME3, ATG3, RPL5, PPM1G, CCN1, EIF3D, API5, NOL7, PGP, PLCB3, CHORDC1, PSME2, NACA, UCHL5, FUBP1, PXN, IPO5,
LARP1, HECTD1, EIF4H, RPSA2, CDC27, RPL7L1, HSP90AB1, PSMF1, RSL1D1, NEMF, PITPNB, ANP32CP, WDHD1, PBDC1, RBMX, SEC23B, PSAT1, PUF60, TALDO1, OTUD6B, LIG3, HSPA8, NAA10, LAMB1, NASP,
UBAP2L, NXN, PSMG2, CNBP, FKBP4, GART, DDX5, CAPRIN1, HNRNPDL, SRPK1, UBE2T, RPS2, CIAPIN1, ABCF2-H2BK1, WDR82, PCNA, RPL6, EEF1D, CDK1, YTHDF2, RFC2, DNMT1, NT5C3A, AATF, ABCF1,
RBM27, GNL3, RBBP4, EIF3G, KPNB1, EIF3B, BUD23, POLD1, RNF114, EIF2S1, G6PD, RPS7, RPL13A, CHD4, GTPBP4, RPL7, ANP32A, AHSA1, RPS3A, PARP1, SUGT1, SORD, KPNA2, CDK7, EIF2B1,
RPL7A, RPL13, SARNP, PSPH, STAU1, SF1, HSP90AA1, RPL19, ATXN2L, MAT2B, PRRC2C, SUPT16H, RPSA, ZFR, TRIM28, MSN, TCEA1, SAFB, TXNL1, PSMG1, CSE1L, SCAF4, LDHB, FRG1, MCM4,
SNRPA, EIF2A, EMG1, SUMO2, NQO1, EXOSC8, YTHDF3, DDX6, UTP14A, SCFD1, ACAT2, HSP90AA4P, GATAD2B, STRAP, DNTTIP2, SERBP1, CHEK2, EIF3F, NONO, FUS, MKI67, RRP7A, DDX21, DDX42, TATDN1,
EIF3J, DHX30, EIF3I, MCM7, NUDC, THBS1, PRRC2A, ZC3HAV1, HNRNPA2B1, NUCLEOLIN, RANBP1, STUB1, EIF4B, EPHA2, RPS10, RRS1, HSP90AB3P, ABCF2, G3BP1, HEATR3, MTAP, NSFL1C, ZC3H11B, MRTO4, PBK,
GSS, PPP1R10, ARCN1, CDK4, EIF5, SDC1, VRK1, MCM6, SPAG7, NOP2, ABHD11, APEX1, XRN2, SMARCA5, ARID1A, CLUH, EIF4G1, ACSS2, RRP7BP, EPB41L2, ERCC2, SRRT, CNN2, UBQLN4, TMPO,
MAK16, ABCE1, EIF3E, YBX1, IPO4
